ZNF236 (zinc finger protein 236)
Homo sapiens, ChEA3 tissue library, all tissues

Content: genes co-expressed with the factor in samples of this tissue

Co-expressed genes (300):
ZNF354A, POM121L4P, RP11-486B10.4, TMX3, CLLU1-AS1, ADAM21P1, AP5M1, IGBP1P3, YEATS4, RP11-49P4.7, AC138035.3, PROSER2, RP11-374M1.10, RP11-1036E20.7, VIRMA, RP11-267J23.4, TAS2R20, TNPO1P3, LNPEP, ACTG1P23, FAM120C, PUDP, PGAM1P10, KLF12, EIF4EP3,
TCP10L3, MATK, CSAG4, MTND3P22, GS1-115G20.2, C4orf50, AC092664.1, DNM1P34, ZNF268, MTCO1P1, RPL7P55, CGGBP1, ZNF586, GALNTL5, AC011242.5, GAS2L1P2, SRMS, CBLN1, WDFY2, TBC1D3P1, ERVV-2, RP11-545A16.3, AL161905.1, RP3-408N23.4, SAA3P,
SLC17A1, RPL23AP20, MMP21, RP11-421K23.1, RP11-390G14.1, KRT16P1, CFAP68, CCDC117, ZNF221, BRF1, MAP2K1P1, RP11-668G10.2, RP11-141C7.3, AACSP1, RP11-569D9.5, KLHDC10, ZGLP1, ZCRB1, RP11-368M16.3, RP11-472F14.4, ZIM2, HMGB2P1, SLC35G3, SPATS1, ANKRD12,
RP11-101E5.7, DAP3, CRLF3, RP11-672L10.5, OFD1P6Y, RP11-510I21.1, VPS13B, RP11-185N2.1, GTF2IP7, GLDCP1, RP11-113K21.1, ALG1L15P, CRTC3, SEL1L2, CYB5R4, POU2F2, MLLT10, DNM1P51, HMGB3P4, SPATA8, ALMS1, PGLYRP4, ZC3H8, ZNF727, AC018463.5,
KMT2C, MARK2P4, KRT18P13, ELF2, WWC3, ANKRD18DP, SPEN, TPM3P4, AOC2, EPHA8, RP11-311D14.1, RP11-124L9.2, XPO4, CKAP2P1, MCM6, ZNF605, AC116050.1, KALRN, LAPTM4B, SFSWAP, KRT73, SNX13, SLC34A1, KMT2A, CEP350,
SMG1, EGFL7, ZBTB48, SOX5, GOLGA8T, HELZ, MTCYBP14, RP11-211N8.6, ABHD14B, UPF3AP3, TIGD1, MYO9A, TNRC6B, UBL3, PKMP1, ZNF557, MRPS21P7, RLIMP1, TRAV18, PTCHD3P2, RP11-203L2.3, CENPVL3, TBC1D3P2, SPATA2, BLTP1,
MRPS21P8, HOOK3, LRRC37A4P, CEP95, RICTOR, CNGB3, RAB3IP, CDH7, RBPJP6, GSG1, OTOG, FXR2, ZNF224, EDA, RP11-455G16.1, NCBP2, SLC16A7, VPS13A, C14orf39, ATP9B, GARIN3, HERC1, ZNF37A, BOLA2P2, EEF1GP4,
RPS2P6, AC156455.2, IPO9, SETP10, CHD2, UBE2Q2P1, VSTM5, STK31, RGS12, CRACR2A, NIPBL, SNX19P3, PCM1, CTAGE1, ANKRD17, TNRC6C, MTCO1P14, DNAJC2, EFCAB8, EIF4G3, TMCC1, RPL38P1, CTD-2017C7.3, CTB-16J4.1, SAP130,
OFD1, RBM25, RP11-188I24.1, SOX30, BP-2171C21.2, KIAA1328, ACAD10, SPATA31C1, USP50, HECTD4, R3HDM2, RP11-723O4.3, PRDM2, REXO1L6P, MYCBP2, REXO1L12P, GTF2IP12, CHD1L, SPECC1L, PRR14L, CEP295, ENAM, TRIP12, ALG11, TRIM51BP,
ZNF407, AKAP13, MYB, UGT2B28, SPATA31G1, ACTG1P17, RP11-1109M24.13, PPP3CC, SLFN12L, DDX4, SETBP1, AC012358.4, WDFY3, TLX3, HUS1B, RANBP2, RP4-800G7.1, CH17-5A7.1, MORF4L1P1, NCOR1P1, BP-2189O9.2, KCNK17, RSPO4, ZNF723, DYNC2I1,
RP11-536C10.3, C5orf47, ATXN7L1, TDRD9, BOD1L1, BIRC6, C2orf78, USP49, RP11-19N8.2, RAD21L1, PIWIL4, EIF4BP5, CATSPERQ, FAM197Y7, OLA1P3, VPS13C, RP11-98J23.1, RASEF, RP11-834C11.7, UBN2, BTRC, RP11-244F12.1, AKAP4, ZNF841, DICER1,
ADNP, PCDHGA8, TPT1P6, HMGXB4, DNAH14, U51561.1, EIF4ENIF1, SETD2, GGTLC5P, CCDC7, GPR18, ZKSCAN3, DNAJB5P1, MED13, RP11-696L21.2, REV3L, CDK19, AXDND1, RP11-384K6.6, ASNSP3, FAIM, MACF1, CPAP, SUPT3H, RP11-632K20.7
